# calcium activated phosphatidylcholine scrambling

Organism: Danio rerio
Source: Gene Ontology annotations
Aspect: biological process
Evidence codes: IBA biological aspect of ancestor

The movement of a population of phosphatidylcholine molecules from one leaflet of the plasma membrane bilayer to the opposite leaflet as a result of a calcium stimulus.

Genes annotated directly (1):
- ano6 (anoctamin 6): involved in, IBA

Identifier: GO:0061590
Parent terms: is a calcium activated phospholipid scrambling
